Carcinoma Hepatocellular
Rattus norvegicus, miEAA, miRWalk Diseases mature

microRNAs (3):
- rno-miR-34a-5p
- rno-miR-200b-3p
- rno-miR-127-3p
